Asperger syndrome
Saccharomyces cerevisiae S288C, Alliance of Genome Resources disease annotations

An autism spectrum disorder that is characterized by significant difficulties in social interaction, along with restricted and repetitive patterns of behavior and interests. It differs from other autism spectrum disorders by its relative preservation of linguistic and cognitive development.

Identifier: DOID:0050432
Synonyms: Asperger's disease; Asperger's diseases; Asperger's disorder; Asperger's syndrome; Asperger disease; Asperger disorder
Parent terms: is a autism spectrum disorder; is a syndrome
Evidence codes: IEA electronic annotation

Associated genes (1):
- AGC1 (citrin): implicated via orthology, IEA based on SLC25A12 (Hsa)
